thalidomide BOSS
Homo sapiens, Enrichr library DSigDB

Set type: genes related to a drug: targets, kinase assay hits, perturbation signatures and literature links
Resource: http://tanlab.ucdenver.edu/DSigDB/DSigDBv1.0/

Genes (67):
RGS8 MMEL1 TAOK1 CYP2B6 PPARG CRBN CASP3 PR@ MYOM2 BCL2 AKR1B1 HBB CBLL2 MPO CSF3 IFNA17 RGS4 MCL1 IL6 CD34 CTD ELF3 LDHA VEGFA RGS7
YWHAG CD8A IL2 IFNG GNAO1 GCK JAK2 MAF CYGB OPTN BCL2L1 FOXP3 INS IFT46 ABCA1 ABCB1 EPHB2 IL10 PLXNA3 FGF13 SETD2 CYREN IRF4 DDR2 ALB
PCNA SDC1 IL1B STAT3 TP53 CD4 ICAM1 COX8C CYP2C8 ISYNA1 TRAPPC9 IRF6 CFTR MTOR TNF NFKB1 SH3PXD2A
